Disease: acoustic neuroma
Species: Rattus norvegicus
Database: Rat Genome Database disease ontology annotations
Description: A benign SCHWANNOMA of the eighth cranial nerve (VESTIBULOCOCHLEAR NERVE), mostly arising from the vestibular branch (VESTIBULAR NERVE) during the fifth or sixth decade of life. Clinical manifestations include HEARING LOSS; HEADACHE; VERTIGO; TINNITUS; and FACIAL PAIN. Bilateral acoustic neuromas are associated with NEUROFIBROMATOSIS 2. (From Adams et al., Principles of Neurology, 6th ed, p673)
Identifier: DOID:12689
Synonyms: acoustic neurilemmoma; acoustic neurilemmomas; Acoustic Neurilemoma; acoustic neurilemomas; Acoustic Neurinoma; Acoustic Neurinomas
Parent terms: is a vestibulocochlear nerve disease; is a neurilemmoma; is a Otorhinolaryngologic Neoplasms
Child terms with annotated genes: vestibular schwannomatosis (3)
Evidence codes: ISO sequence orthology

Genes annotated directly (13):
- Igfbp3 (insulin-like growth factor binding protein 3): susceptibility, ISO PMID:21788435
- Bdnf (brain-derived neurotrophic factor): ISO PMID:19937367
- Igf1 (insulin-like growth factor 1): susceptibility, ISO PMID:21788435
- Smarcb1 (SWI/SNF related BAF chromatin remodeling complex subunit B1): ISO from ClinVar PMID:17576681
- Vegfa (vascular endothelial growth factor A): ISO PMID:14660915
- Artn (artemin): ISO PMID:19937367
- Cav1 (caveolin 1): ISO PMID:20881564
- Gdnf (glial cell derived neurotrophic factor): ISO PMID:19937367
- Fgfr1 (Fibroblast growth factor receptor 1): disease progression, ISO PMID:15354013
- Cyp2e1 (cytochrome P450, family 2, subfamily e, polypeptide 1): ISO PMID:12540498
- Nf2 (NF2, moesin-ezrin-radixin like (MERLIN) tumor suppressor): ISO PMID:20600642; ISO from ClinVar PMID:25741868
- Ercc2 (ERCC excision repair 2, TFIIH core complex helicase subunit): susceptibility, ISO PMID:20150366
- Cdkn1a (cyclin-dependent kinase inhibitor 1A): ISO PMID:20600642
